Gene set: MP_INCREASED_HEPATOCYTE_PROLIFERATION
Species: Mus musculus
Database: MSigDB 2026.2.Mm, Mammalian Phenotype Ontology
Description: increase in the expansion rate of the hepatocyte cell population by cell division
Exact source: MP:0003893

Members (16):
Clspn, Col1a1, Dguok, Entpd5, Esrp2, Hnf1a, Ifngr1, Igf2, Mir149, Mrps12, Ncoa5, Nr1h4, Plg, Sec61a1, Tgfbr2, Trim24
